Organism: Homo sapiens
Source: ChEA3 tissue library, lymphatic
Content: genes co-expressed with the factor in samples of this tissue

Co-expressed genes (300):
FABP5P10, RP11-548K12.10, PCNPP3, RP11-174O3.1, ARHGAP42P3, RP11-395L14.13, PLBD2, SUMO1P4, HMGB1P18, RP11-101E5.7, VN1R110P, NRARP, FABP5P7, RP11-564C24.1, RHOT1P3, GS1-184P14.2, RP11-681N23.1, TBX1, CYP1D1P, TGIF2LX, RPL13AP5, RP11-444C12.1, RPSAP73, PTMS, LL0XNC01-221F2.2,
RP11-629O4.1, RP3-507I15.1, AC009065.1, COX20P1, HMGA1P1, RP11-3J10.7, RPL6P27, HDGFL1, CYB5R3, FAM27E2, RP11-466H18.1, RP11-241I20.4, UBE2CP4, KB-1410C5.1, FTH1P15, CACNG6, EHD2, RPL17P12, FBXL7, CEACAM1, TEX13A, LAMP3, EIF3FP1, SNRPEP4, STATH,
TULP3, RP11-420L9.2, ATP6V1G3, AC002486.3, RPL37P6, PSMD12P1, RP11-805F19.4, NYAP1, PDPN, RP11-441A11.1, RPL7AP23, RPS26P6, EEF1A1P37, HSP90AB2P, RPL36AP55, NID1, RP11-137J7.3, TSPAN18, RP11-386G11.11, RP11-325K19.3, HERC2P7, ABBA01000934.1, CCNB1IP1P2, RP13-444K19.1, CKS1BP3,
NAP1L1P1, TBX18, EBLN1, RP11-403B2.10, COX6A1P2, OSTCP6, BCAR1P2, SNRPFP1, LEUTX, SH3GL1, SCNN1B, DAG1, NPM1P13, HSP90B3P, AC019178.3, DMTN, HSPE1P3, RP3-399J4.2, MANSC1, RP11-212D19.4, RP11-468E2.6, CTD-2135J3.4, RP11-436H11.1, TCF7L1, OR2V1,
MFAP2, TMEM88, CALM3, CACNG7, SPATA12, GOLGA6L3P, KRT18P10, TUBB2BP1, EFEMP1, WWTR1, RP11-83J16.1, RP11-472G23.3, HOXD10, DNAJB4, RP11-382N13.3, RP11-889L3.4, EPAS1, NPIPA2, AC104843.3, GABBR2, CTD-2533K21.3, ARMC10P1, HHIP, SLC30A3, RP11-760D2.7,
RP1-317E23.6, OR4P4, RP11-599J14.2, IGF2BP2, RPL23AP59, HOXB8, SOX18, RP11-1012A1.7, NRG3, EIF2AP4, RPL36AP15, RWDD4P2, RPL17P37, BCAR1, SFPQP1, NR2F2, RAC1, ANP32AP1, RNASEH1P2, MTCO1P7, WNT3A, NANOS3, RP11-252I13.1, USP17L17, RPL12P39,
CHCHD4P4, RP11-90E9.1, PABPC1P2, RAB5C, PCDHGA11, MSANTD3-TMEFF1, PODXL, APP, KCTD12, HOXA2, PRRG1, PRCP, UBE2SP1, GNAI2, RPL23AP88, TSPY5P, RHOJ, CYCSP39, NOC2LP2, RP11-510M2.7, RP11-748H22.1, RP11-255I10.1, AC108463.2, MRPL50P2, RPL12P25,
RPS4XP4, OTOL1, RP11-426K3.1, MTUS1, CLDN11, TACSTD2, PCDHGB7, FAM222B, RP11-51F16.8, RP1-273G13.1, SLX9P1, NOVA2, FOXC2, ANXA5, SLX9P3, NHSL1, C8orf48, AWAT2, HOXD1, RP11-322E11.6, RPL19P13, RP13-254B10.1, PRR11, GSTT2, CH17-140K24.5,
OR1L8, TPM4, RPS24P13, PCOTH, RP11-3D23.1, CDK2AP1, MYZAP, OR8K4P, SGIP1, NXT1P1, SORBS2, HSPB1P2, SMAGP, RP11-85G20.2, TTYH3, SETP7, FDX1P1, AQP7P2, ANXA2P3, RP4-576H24.4, UBE2V1, CD99, TCF15, PPP1R13L, SUB1P3,
RP11-445P17.5, CALU, TSLIG3A, ERHP2, SSX2B, CDH13, WASF1, DPPA5, PXDN, TPT1P8, NR2F1, HNRNPA1P60, GORASP2, TERF1P1, AC111200.7, MARCKS, NACAD, CDH5, RP11-598P20.5, ADGRL4, GARIN2, OR4F5, KDELR1, CIMAP1D, NBPF21P,
HMGN2P15, PRSS23, CPNE2, MTND3P17, RPS26P2, AC111155.1, KIF3C, BMP4, HOXD9, RP11-654F3.1, USP9YP36, ITGA6, ANXA2P1, SIRPA, BCAR1P1, RP5-961K14.1, DDAH1, NLN, ART2BP, NDRG4, CTD-2356P16.6, TMEM31, FGFR3P1, MT-ND6, CTD-2666L21.3,
APLP2, RP11-1281K21.1, RP11-546B8.3, USP9YP35, TNRC18P3, RPL12P38, NUMB, CLDN24, KIF17, RP1-263J7.2, CTD-2311A18.1, OR4A44P, KRT18P19, TJP1, JUP, NHP2P2, SETP22, CLIP3, RP13-140E4.1, NPM1P5, PSPC1P2, ACTR3P3, DBNDD1, BTF3P5, AC023283.1

Transcription factor: HOXD11 (homeobox D11)
